Set: Gossypol
Species: Homo sapiens
Database: Harmonizome dataset CTD Gene-Chemical Interactions
Description: A polyphenol that has formula C30H30O8. (Chemical Entities of Biological Interest Ontology, CHEBI_28584)
Link: http://ctdbase.org/detail.go?type=chem&acc=D006072
Set type: chemical
Association: gene-chemical associations by manual literature curation
Measurement: association by literature curation

Genes (12):
- ALAS1 (5'-aminolevulinate synthase 1)
- BBC3 (BCL2 binding component 3)
- BCL2L1 (BCL2 like 1)
- BCL2L11 (BCL2 like 11)
- CASP3 (caspase 3)
- CASP7 (caspase 7)
- CASP9 (caspase 9)
- CDH2 (cadherin 2)
- GJA1 (gap junction protein alpha 1)
- HMOX1 (heme oxygenase 1)
- HSD17B8 (hydroxysteroid 17-beta dehydrogenase 8)
- MCL1 (MCL1 apoptosis regulator, BCL2 family member)
